Relations of Homo sapiens CALHM4 in MSigDB transcription factor motif sets, through Pathway Commons

CALHM4 has its expression controlled by MECOM; TEAD1; YY1.